C-X3-C chemokine receptor activity
Rattus norvegicus, Gene Ontology annotations

Combining with a C-X3-C chemokine and transmitting the signal from one side of the membrane to the other to initiate a change in cell activity. A C-X3-C chemokine has three amino acids between the first two cysteines of the characteristic four-cysteine motif.

Identifier: GO:0016495
Parent terms: is a chemokine receptor activity
Aspect: molecular function
Evidence codes: IDA direct assay; IEA electronic annotation; ISO sequence orthology

Genes annotated directly (1):
- Cx3cr1 (C-X3-C motif chemokine receptor 1): enables, IDA PMID:11278650; IEA; ISO
